Structure: spinal cord motor column
Species: Mus musculus
Database: Alliance of Genome Resources curated wild-type expression
Identifier: EMAPA:36993
Parent terms: is a spinal cord column; part of spinal cord gray matter
Aspect: anatomical structure

Genes expressed here (12):
- Cadm3 (cell adhesion molecule 3): (TS28, RNA in situ) PMID:15893517
- Chat (choline O-acetyltransferase): (TS28, immunohistochemistry) PMID:31611772
- Gphn (gephyrin): (TS28, immunohistochemistry) PMID:11395011
- Itln1 (intelectin 1 (galactofuranose binding)): (TS28, immunohistochemistry) PMID:15222482
- Nat1 (N-acetyl transferase 1): (TS28, immunohistochemistry) PMID:9839355
- Nat2 (N-acetyltransferase 2 (arylamine N-acetyltransferase)): (TS28, immunohistochemistry) PMID:9839355
- Ostf1 (osteoclast stimulating factor 1): (TS28, knock-in reporter) PMID:28936620
- Slc12a5 (solute carrier family 12, member 5): (TS28, immunohistochemistry) PMID:11395011
- Slc17a7 (solute carrier family 17 (sodium-dependent inorganic phosphate cotransporter), member 7): (TS28, immunohistochemistry) PMID:24027274
- Synm (synemin, intermediate filament protein): (TS28, immunohistochemistry) PMID:16817202
- Tardbp (TAR DNA binding protein): (TS28, immunohistochemistry) PMID:31611772
- Zeb2 (zinc finger E-box binding homeobox 2): (TS28, RNA in situ) PMID:15006694
